asbestos-related lung carcinoma
Caenorhabditis elegans, Alliance of Genome Resources disease annotations

Identifier: DOID:7596
Parent terms: is a lung carcinoma
Evidence codes: IEA electronic annotation

Associated genes (3):
- adm-2 (Disintegrin and metalloproteinase domain-containing protein adm-2): marker via orthology, IEA based on ADAM28 (Hsa)
- sex-1 (Steroid hormone receptor family member cnr14): implicated via orthology, IEA based on RARB (Hsa)
- unc-116 (Kinesin heavy chain): marker via orthology, IEA based on KIF5A (Hsa)
